# regulation of insulin secretion (GO:0050796)

Organism: Rattus norvegicus
Source: miEAA, GO Annotations indirect mature

microRNAs (5):
rno-miR-103-3p rno-miR-107-3p rno-miR-19b-3p rno-miR-203a-3p rno-miR-499-5p
